Organism: Homo sapiens
Source: Rat Genome Database Pathway Ontology annotations
Evidence codes: EXP inferred from experiment; IEA electronic annotation

Genes annotated directly: EXP from SMPDB; IEA from KEGG (8):
- ACSM1 (acyl-CoA synthetase medium chain family member 1)
- ACAT1 (acetyl-CoA acetyltransferase 1)
- HMGCL (3-hydroxy-3-methylglutaryl-CoA lyase)
- ECHS1 (enoyl-CoA hydratase, short chain 1)
- HADH (hydroxyacyl-CoA dehydrogenase)
- OXCT1 (3-oxoacid CoA-transferase 1)
- ACADS (acyl-CoA dehydrogenase short chain)
- HMGCS2 (3-hydroxy-3-methylglutaryl-CoA synthase 2)

Genes annotated directly: IEA from KEGG (22):
AACS ABAT ACAT2 ACSM2A ACSM2B ACSM3 ACSM4 ACSM5 AKR1B10 ALDH5A1 BDH1 BDH2 EHHADH GAD1 GAD2 HADHA HMGCS1 L2HGDH OXCT2 PDHA1 PDHA2 PDHB

Pathway: butanoate metabolic pathway
Those reactions involved in the synthesis, utilization and/or degradation of butanoate - an ester or salt of n-butyric acid. Various butanoates are used as ingredients in flavoring and perfumery.
Identifier: PW:0000065
Parent terms: is a carbohydrate metabolic pathway
